DHX30
Homo sapiens, miEAA, miRTarBase mature

microRNAs (10):
hsa-miR-1260b, hsa-miR-149-5p, hsa-miR-15b-5p, hsa-miR-16-5p, hsa-miR-193b-3p, hsa-miR-26b-5p, hsa-miR-484, hsa-miR-589-3p, hsa-miR-92a-3p, hsa-miR-93-3p
